Compound: PD232658
Species: Homo sapiens
Database: Probes & Drugs

Targets (5):
- ALDH1A1 (aldehyde dehydrogenase 1 family member A1): biochemical pActivity 4.65
- AMPC: biochemical pActivity 4.0
- FTL (ferritin light chain): biochemical pActivity 4.45
- MAPT (microtubule associated protein tau): biochemical pActivity 4.55
- SMN1 (survival of motor neuron 1, telomeric): biochemical pActivity 5.2
